Compound: LUF5981
Species: Homo sapiens
Database: DGIdb

Targets (4):
- ADORA1 (adenosine A1 receptor): inhibitor; GuideToPharmacology
- ADORA2A (adenosine A2a receptor): inhibitor; GuideToPharmacology
- ADORA2B (adenosine A2b receptor): inhibitor; GuideToPharmacology
- ADORA3 (adenosine A3 receptor): inhibitor; GuideToPharmacology
